Transcription factor: ZNF704 (zinc finger protein 704)
Species: Homo sapiens
Database: ChEA3, ARCHS4 co-expression library
Content: the 300 genes whose expression follows the factor's most closely across public RNA-seq samples

Co-expressed genes (300):
MTCL2, KIF1B, NCAM1, RBFOX2, TRIM2, PTPRD, AGAP1, TCF4, PTPRS, DCHS1, ANK2, PRRC2B, KALRN, HECTD4, ATP9A, ARHGAP21, KIDINS220, ZNF532, BMPR2, ADAM22, GUCY1A2, CLASP2, SPTBN1, WDFY3, ADGRL3,
PLXNA4, HAND2, MAP2, ARHGEF12, MPDZ, SPTAN1, AKT3, NEURL1B, SEPTIN3, QKI, CRACD, DYNC1H1, FAM168A, SPAG9, ARHGAP32, MACF1, GTF2I, IGSF3, ZNF664, KIF21A, DCLK1, ARHGAP35, PBX1, TUB, TMEM178B,
ABI2, POGZ, CAMSAP2, AMOTL1, KIAA1549, NSG2, SORBS1, PSD3, TTC3, PANK3, TENM4, NBEA, NEO1, MSI2, MCF2L, TMOD2, AUTS2, CEP170, DCLK2, AFDN, CELSR3, KIF26B, RUFY3, FAT3, MICAL3,
NF1, TAOK1, FAT4, RERE, WNK2, PKD1, PLXNA2, AKAP6, UNC5C, REV3L, ADCY1, RORB, STOX2, MAGI1, ZNF608, TCAF1, LIFR, FUT9, KIAA0408, TMTC2, DDX17, DPYSL5, RNF144A, RGS5, DMD,
ATP8A2, APC, CSRNP3, KMT2A, CACNA2D1, MAPT, OR8U1, DAB2IP, HERC2, CLVS2, TBC1D16, CDK5R1, PPP1R12B, TRIO, CAMSAP1, NRCAM, OAZ1, PFN1, PAFAH1B1, CHL1, SECISBP2L, ADAMTS9, ZBTB10, GRIK3, ZBTB18,
ILDR2, GNAO1, MPRIP, PPM1L, CLSTN2, KIF5C, SYT11, DPYSL3, SLC35E2B, CCDC14, RAPGEF5, ADGRL1, ZMIZ1, BLTP1, NEBL, KMT2C, ALMS1, DCX, LRP6, DENND5B, MYEF2, PRR13, FMNL2, ROBO1, FARP1,
DGKI, KIF1A, DST, BPTF, CLASP1, SHC3, ROBO2, SLC8A1, NAV2, PGAP1, TNKS, CNN2, RPAP2, FOXG1, SYNE2, GSK3B, SLC6A2, TULP4, NMNAT2, CLIC1, GRIN2B, ARNT2, NPIPA1, EML5, MYCN,
PHLDB1, HIPK2, SORT1, NCKAP1, SPTBN2, YLPM1, SORBS2, MYT1L, CHD6, CBX5, CORO2B, DYNC1LI2, RALGAPA1, ARHGAP5, MAP1B, NRXN2, ARPC3, VPS13D, ZBTB37, SCN3A, ZKSCAN1, INTU, ANK3, MTCL3, ZBTB20,
ADCY6, MYO5A, CRMP1, POU3F3, UBN2, SPIRE1, NFASC, CADM2, ADGRL2, NUMA1, CHRNB2, CCDC88A, PHOX2A, CTNND2, TLN2, UBR3, SLAIN1, PIK3R3, KIF3C, AKAP11, WNK1, ARL10, RIMS3, SORCS1, RAC2,
MEGF8, GPRIN1, TANC2, ARID1B, EPHA5, SIK2, PRR36, ARPC1B, FAM131B, MYO9A, B3GAT1, ARPC4, ANKRD50, PNMA2, CAPZB, IGF1, NREP, ASH1L, CELF3, ARHGEF9, CACNG4, TRMT9B, FSIP2, PCM1, SRCIN1,
BRSK2, CHD7, PRRT4, ATP6V0E1, TAGLN2, ZYG11B, PACS2, DIP2C, MAGI3, CDON, EMP3, SOX11, CDC42BPB, PLCB1, AFF4, NBPF1, RAP2A, HCLS1, SEZ6L, NFIX, TTBK1, SFRP4, KCNB1, LPP, ARPC2,
ADD2, SCARB2, NCOA6, MAST2, CYBA, DGCR5, PPFIA2, XPR1, OR8U8, TANC1, EXOC6B, RIMS4, USP22, TJP1, ASTN2, MYL12A, PTPRG, ASXL3, BRWD1, FNBP1L, SDK1, PDZRN3, SNAP91, CASK, CELSR2
